Relations of Homo sapiens POT1 in MSigDB transcription factor motif sets, through Pathway Commons

POT1 has its expression controlled by CDC5L; PDX1.